Organism: Xenopus tropicalis
Source: Alliance of Genome Resources disease annotations
Evidence codes: IEA electronic annotation

Associated genes (3):
- prps1 (phosphoribosyl pyrophosphate synthetase 1): implicated via orthology, IEA based on PRPS1 (Hsa), prps1a (Dre)
- prpsap1 (phosphoribosyl pyrophosphate synthetase-associated protein 1): implicated via orthology, IEA based on PRS1 (Sce)
- prpsap2 (phosphoribosyl pyrophosphate synthetase-associated protein 2): implicated via orthology, IEA based on PRS1 (Sce)

Disease: Charcot-Marie-Tooth disease X-linked recessive 5
A Charcot-Marie-Tooth disease X-linked that has material basis in loss-of-function mutation in the PRPS1 gene on chromosome Xq22.
Identifier: DOID:0110210
Synonyms: CMT5X; CMTX5; Familial opticoacoustic nerve degeneration and polyneuropathy; Optic atrophy, hearing loss, and peripheral neuropathy, autosomal recessive; Optic atrophy, neural deafness, and distal neurogenic amyotrophy; Optic atrophy, polyneuropathy, and deafness
Parent terms: is a Charcot-Marie-Tooth disease type X; is a cortical deafness; is a X-linked recessive disease; is a Hereditary Optic Atrophies; is a atrophic muscular disease
